5'-3' DNA helicase activity
Candidozyma auris, Gene Ontology annotations

Unwinding a DNA helix in the 5' to 3' direction, driven by ATP hydrolysis.

Identifier: GO:0043139
Synonyms: 5' to 3' DNA helicase activity; ATP-dependent 5' to 3' DNA helicase activity; ATP-dependent 5'-3' DNA helicase activity
Parent terms: is a DNA helicase activity
Aspect: molecular function
Evidence codes: IEA electronic annotation

Genes annotated directly (1):
- B9J08_002675: enables, IEA
